Gene set: GOBP_POSITIVE_REGULATION_OF_MONOATOMIC_ION_TRANSMEMBRANE_TRANSPORT
Species: Homo sapiens
Database: MSigDB 2026.2.Hs, GO biological process
Description: positive regulation of monoatomic ion transmembrane transport
Exact source: GO:0034767

Members (118):
ACTN4, ADCYAP1R1, AKAP5, AKAP6, AKAP7, AMIGO1, ANK2, ANO6, APLNR, ASPH, ATP1B1, ATP1B2, ATP1B3, ATP2A1, ATPSCKMT, BDKRB1, CACNB2, CACNB3, CAPN3, CASQ1, CAV1, CD19, CD4, CEMIP, CHP1,
CRACR2A, CTSS, CX3CL1, CXCL10, CXCL11, CXCL9, CXCR3, DRD1, EDN1, EDNRA, F2, F2R, F2RL3, FGF13, FHL1, FLNA, FXYD1, FXYD2, FXYD3, FXYD4, FXYD5, FXYD6, FXYD6P3, FXYD7, G6PD,
GPER1, GRIN1, GRM6, GSTO1, HEPH, IFNG, IL13, KCNC1, KCNC2, KCNE1, KCNE5, KCNH2, KCNIP2, KCNJ2, KCNN4, KCNQ1, LACRT, LCN2, LRRC26, LRRC38, LRRC52, LRRC55, MIR1-1, MIR21, MIR210,
MS4A1, NIPSNAP2, NOS1, NOS1AP, NPPA, NPSR1, NTSR1, OPRK1, P2RX1, P2RX2, P2RX3, P2RX4, P2RX5, P2RX7, P2RY6, PDPK1, PLA2G1B, PLCG1, PPP3CA, PPP3CB, PPP3CC, PPP3R1, PPP3R2, SCN1B, SNCA,
SRI, STAC, STAC2, STAC3, STIM1, STIM2, STIMATE, STK39, TCAF1, TESC, THY1, TOR2A, TRPC1, TRPC3, TRPC6, WNK2, WNK3, XCL1
